Organism: Homo sapiens
Source: Probes & Drugs

Targets (10):
- KMT2A (lysine methyltransferase 2A): biochemical pActivity 5.6
- MEN1 (menin 1): biochemical pActivity 5.6
- APAF1 (apoptotic peptidase activating factor 1): biochemical pActivity 4.9
- RORC (RAR related orphan receptor C): biochemical pActivity 4.88
- DNAB: biochemical pActivity 5.27
- FFP: biochemical pActivity 4.4
- RAD52 (RAD52 DNA repair protein): biochemical pActivity 4.9
- USP2 (ubiquitin specific peptidase 2): biochemical pActivity 4.55
- RAD51 (RAD51 recombinase): biochemical pActivity 5.03
- SKA: biochemical pActivity 5.1

Compound: PD120662
